Zfp989 (zinc finger protein 989)
Mus musculus, DoRothEA, low-confidence levels D and E

Confidence scale: A (highest, curated) to E (lowest, predicted from motifs or co-expression)

Confidence E, positive mode of regulation (220):
2510002D24Rik, 4933405L10Rik, 4933427D14Rik, Aamdc, Acbd4, Add1, Aip, Akt3, Alkbh1, Ampd3, Amz2, Anapc16, Anks3, Apbb1, Arhgap10, Arhgef17, Arhgef25, Arl3, Arl6ip4, Bivm, Brd3os, Cacnb1, Caml, Cbx7, Ccnb1ip1,
Cdadc1, Cdipt, Cdk9, Cdkn1b, Cep68, Cers5, Cfap36, Cln5, Clpb, Commd6, Copg1, Cramp1, Crtap, Crtc3, Cry2, Cryzl1, Csnk1e, Ctsb, Ctsf, Czib, Dcp1b, Dhcr7, Dipk1b, Dnajc18, Dph7,
Dtx3, Efemp2, Efhd1, Eid2b, Eif3f, Eif3g, Eif3h, Eif3l, Eif4enif1, Emd, Enkd1, Eno2, Epc1, Ercc5, Evc2, Ezh1, Fbxo31, Fbxw4, Fcgr2b, Fcgr3, Fkbp8, Flt3l, Fmc1, Fxyd1, Gon4l,
Gprasp1, Grik5, Gtf2ird2, H2aj, H2az2, Habp4, Hand2, Helq, Hid1, Hrc, Il11ra1, Il11ra2, Ilkap, Ing1, Inpp5a, Iscu, Kank2, Kat8, Klhdc1, Lama5, Lamb2, Lgi4, Lims2, Lrch1, Lrch2,
Maf1, Magi2, Maml1, Map3k3, Map7d3, Mast2, Mecp2, Mill1, Mill2, Mob2, Mrps21, Mutyh, Naca, Nacad, Negr1, Nek9, Nenf, Nfatc4, Ngdn, Npr2, Nr2f2, Nt5c3b, Numbl, P4hb, Parl,
Parp6, Pcbp4, Pcnp, Pde1a, Pfdn5, Phf1, Phf2, Piwil4, Pkd2, Plcg1, Pou6f1, Ppif, Ppp1r3f, Prkra, Prpf3, Prrt1, Rab11fip3, Radil, Rbm47, Rgs11, Rnf180, Rnf5, Rpl14, Rpl19, Rpl22,
Rpl29, Rpl37, Rpl4, Rps25, Rps27rt, Rragb, Rras, Sarnp, Scamp2, Scmh1, Sgf29, Slc25a38, Snrpn, Sobp, Sorbs3, Spata6, Spry2, Ssbp2, St6galnac6, Stmn4, Taf3, Tars3, Tcea2, Tceal1, Terf2ip,
Thap7, Thoc1, Thyn1, Timm9, Tmem240, Tmem50b, Tmem8b, Tmod2, Tnfsf12, Tns2, Tomm7, Trpc1, Trpv4, Tsc22d1, Tspyl2, Ttf1, Tubg2, Tulp3, Uimc1, Usp13, Uvrag, Vamp2, Vdac1, Vps72, Wnt6,
Xpa, Zbtb4, Zc3h10, Zcwpw1, Zfand1, Zfp2, Zfp251, Zfp28, Zfp358, Zfp438, Zfp637, Zfp647, Zfp7, Zfp763, Zfp9, Zkscan14, Zkscan17, Zrsr2-ps1, Zscan18, Zscan21
